# Intermediate epidermolysis bullosa simplex with cardiomyopathy ORPHA:508529

Organism: Homo sapiens
Source: Enrichr library Orphanet Augmented 2021
Set type: genes associated with a disease
Resource: http://www.orphadata.org/

Genes (101):
BCLAF3, PTPN4, TCP11L2, HIPK3, ZNF292, SNRK, RORA, CCDC186, MORC3, PJA2, TOGARAM1, ZNF333, CREBRF, MKLN1, ZNF148, N4BP2L2, VPS13C, YPEL2, AKAP9, KLHL28, FBXL20, PCMTD1, EPC1, PNRC1, CLK4,
PPM1K, AP000769, ZNF844, RALGAPA1, KANSL1L, RABGAP1L, ZNF471, KDM7A, VCPIP1, ZBTB44, ARID4A, BAZ2B, USF3, AGO3, MBD5, FAM228B, XRN1, ZNF506, HBP1, SOS2, ZNF91, FNIP1, FBXL4, BRAF, KMT2E,
VPS8, PLEKHM3, TTN, JMY, ATOSA, SECISBP2L, ELF2, CRBN, UBN2, SENP7, RNPC3, EPS15, ATF7IP, GPR155, ZFP14, ANKRD12, BLTP1, TTBK2, USP33, UBR2, CPEB4, HYCC2, CCSER2, HECA, SNX13,
TNRC6B, ZBTB37, INO80D, CLK1, HERC1, ZNF493, BRWD1, KLHL24, RC3H1, ZNF383, CNOT6L, CEP68, BRD10, KPNA5, RICTOR, DOP1A, KMT2C, ZBTB20, PIK3C3, PHC3, ZNF280D, ZNF652, RCOR3, CARF, PPM1A,
ZC3H6
